Organism: Caenorhabditis elegans
Source: WormEnrichr library GO Biological Process GeneRIF Predicted zscore
Set type: genes predicted for the term from their co-expression with genes already linked to it

Genes (200):
aakg-1, abts-3, aex-3, akap-1, B0198.3, bam-2, bris-1, bug-1, C03H5.6, C34F6.10, cab-1, camt-1, cbp-1, cdh-1, cdka-1, cfi-1, cha-1, che-3, ckr-2, cla-1, clh-2, cpna-5, daf-4, daf-5, dgk-1,
dgk-3, dgk-5, DH11.5, dip-2, dkf-2, dmsr-8, dnbp-1, dop-5, dpy-21, dyn-1, egl-10, egl-19, egl-2, egl-27, egl-30, egl-4, egl-8, exc-7, exp-2, F07C6.4, F10E7.9, F26F12.3, F28C1.3, F28E10.1, F32B5.7,
fmil-1, frm-3, frm-7, frm-8, gar-2, gbb-1, gfrl-1, glc-3, gpa-7, gpb-1, gpcp-1, grk-1, H10E21.5, H11E01.3, hda-4, hif-1, ida-1, ilcr-1, inx-1, jac-1, jip-1, jnk-1, jph-1, K05F1.6, K09F5.6,
K10C3.4, kcnl-1, kin-1, klp-4, let-526, lev-10, lgc-39, lin-14, lin-59, lst-6, M02E1.1, madd-2, marc-5, mca-3, mfsd-6, mgl-3, mig-38, mig-39, miz-1, mnk-1, mpz-1, ncx-4, nep-11, nhl-2, nhr-1,
nhr-88, nkb-1, nlr-1, nrsn-1, nrx-1, olrn-1, pac-1, par-1, pde-1, pde-3, pde-4, pdfr-1, phkb-1, pis-1, pitp-1, pkc-1, plc-1, pll-1, plx-1, plx-2, pqn-41, pqn-87, ptp-1, ptp-3, qui-1,
R04E5.8, rabx-5, rbc-1, rbc-2, rbf-1, rgs-6, rimb-1, rpi-2, rpm-1, sad-1, scd-1, sea-2, seb-3, set-16, sipa-1, slo-1, sma-9, spc-1, sup-37, syd-1, syg-1, T04C9.1, T28B11.1, T28D6.4, T28D6.5,
tag-180, tax-6, tbc-8, ten-1, toe-4, tol-1, tom-1, tpa-1, trk-1, trp-2, tub-2, twk-2, tyra-3, unc-10, unc-103, unc-104, unc-11, unc-13, unc-14, unc-16, unc-18, unc-2, unc-26, unc-33, unc-34,
unc-41, unc-44, unc-51, unc-53, unc-7, unc-70, unc-73, unc-77, unc-79, unc-80, unc-9, vab-1, vps-50, W03G11.4, W06H8.6, wdfy-3, Y39G10AR.11, Y43F8C.3, Y50D7A.8, Y54G2A.26, Y64G10A.7, zag-1, zfh-2, zfp-1, zoo-1

Gene list: regulation of kinase activity (GO:0043549)
